Set: PMC3564263-msb201265-s8.xls-Down-regulated genes-Lysosomal Transport
Species: Homo sapiens
Database: Enrichr library Rummagene signatures
Study: PMC3564263
Set type: gene sets mined from supplementary tables of open-access papers
Resource: https://rummagene.com/

Labelled down (13):
- AP3D1 (adaptor related protein complex 3 subunit delta 1)
- GGA2 (golgi associated, gamma adaptin ear containing, ARF binding protein 2)
- LAMP1 (lysosome associated membrane protein 1)
- MCOLN1 (mucolipin TRP cation channel 1)
- STAM2 (signal transducing adaptor molecule 2)
- TOM1L2 (target of myb1 like 2 membrane trafficking protein)
- VPS16 (VPS16 core subunit of CORVET and HOPS complexes)
- VPS33A (VPS33A core subunit of CORVET and HOPS complexes)
- VPS33B (VPS33B late endosome and lysosome associated)
- VPS41 (VPS41 subunit of HOPS complex)
- VPS8 (VPS8 subunit of CORVET complex)
- WDFY1 (WD repeat and FYVE domain containing 1)
- WDFY2 (WD repeat and FYVE domain containing 2)
